Organism: Mus musculus
Source: CellMarker 2.0
Tissue: Bone
Condition: normal

Marker genes (3):
- Kit (Kit proto-oncogene receptor tyrosine kinase): experiment (PMID 34002698)
- Ly6a (lymphocyte antigen 6 family member A): reported as Sca-1; experiment (PMID 34002698)
- Slamf1 (signaling lymphocytic activation molecule family member 1): reported as CD150; experiment (PMID 34002698)

Cell type: SLAM Hematopoietic stem cell(SLAM-HSC), Bone
Papers: HSPCs display within-family homogeneity in differentiation and proliferation despite population heterogeneity. eLife 2021 (PMID 34002698)
